# autosomal recessive spinocerebellar ataxia 19

Organism: Rattus norvegicus
Source: Rat Genome Database disease ontology annotations
Evidence codes: ISO sequence orthology

An autosomal recessive cerebellar ataxia that is characterized by postnatal onset of severe progressive sensorineural hearing loss and progressive cerebellar ataxia and that has material basis in homozygous mutation in the SLC9A1 gene on chromosome 1p36.

Genes annotated directly (1):
- Slc9a1 (solute carrier family 9 member A1): ISO from OMIM; ISO from ClinVar PMID:25741868

Identifier: DOID:0080065
Synonyms: Lichtenstein-Knorr syndrome; LIKNS; SCAR19
Parent terms: is a autosomal recessive cerebellar ataxia; is a sensorineural hearing loss; is a primary cerebellar degeneration
